Organism: Homo sapiens
Source: Enrichr library TargetScan microRNA 2017
Set type: predicted targets of a microRNA
Resource: http://www.targetscan.org/

Genes (1911):
AAK1, ABAT, ABCA1, ABCA5, ABCB5, ABCC4, ABCC5, ABCC6, ABHD10, ABI2, ABL2, ABTB3, ACADSB, ACKR2, ACOT4, ACOX1, ACP3, ACSL5, ACSL6, ACSS2, ACTL8, ACTN2, ACVR1C, ACVR2B, ADAM19,
ADAM22, ADAMTS15, ADAMTS3, ADAMTS6, ADAR, ADAT2, ADCY1, ADGRE5, ADGRG2, ADGRG6, ADGRL3, ADGRL4, ADIPOQ, ADO, ADORA1, AEBP2, AFAP1, AFF1, AFF2, AFF3, AFF4, AGK, AGPAT4, AGPAT5, AHCTF1,
AHR, AHRR, AHSA2P, AHSG, AIRIM, AKAP11, AKAP7, AKIP1, AKR1E2, AKT3, ALDH1A3, ALG10B, ALG6, ALKAL2, ALPK3, AMD1, AMER1, AMFR, AMMECR1L, AMOT, AMZ1, ANAPC11, ANAPC16, ANGEL2, ANGPT2,
ANGPTL1, ANKFY1, ANKMY2, ANKRD10, ANKRD13C, ANKRD33B, ANKRD34B, ANKRD35, ANKRD40, ANKRD45, ANKRD6, ANO3, ANO6, ANP32E, ANTXR1, APAF1, APBB2, APH1B, APLN, APLP2, APMAP, APOLD1, AQP4, ARB2A, ARF6,
ARHGAP19, ARHGAP42, ARHGEF10, ARHGEF17, ARHGEF18, ARHGEF4, ARHGEF7, ARHGEF9, ARID2, ARID4B, ARK2N, ARL10, ARL11, ARL13B, ARL14, ARL16, ARL4A, ARL5A, ARMC5, ARMC8, ARPIN, ARSD, ASAH1, ASAP1, ASB9,
ASCC3, ASCL4, ASF1A, ASH1L, ASPH, ASTN1, ASTN2, ATG4A, ATG5, ATOH8, ATP11C, ATP1B2, ATP2B4, ATP5MF-PTCD1, ATP6AP2, ATP6V0A2, ATP6V1G1, ATP8B3, ATP9A, ATXN1L, ATXN7L3B, AUTS2, AVPR1A, AZIN1, B3GALNT2,
B3GLCT, BACH1, BAG1, BAG2, BAG5, BAIAP2L1, BAP1, BAZ2A, BBS1, BBS10, BBS7, BBX, BCAT1, BCL11B, BCL2L15, BCLAF3, BCORL1, BDH2, BDNF, BDP1, BEND3, BEND4, BHLHE22, BHLHE40, BHLHE41,
BMERB1, BMP2, BMPR2, BMS1, BNC2, BNIP3L, BOD1L1, BORCS5, BRD3, BRPF3, BRWD3, BSN, BTBD7, BTBD9, BTD, BTG1, BTLA, BTN3A1, BTN3A3, BTRC, C10orf88, C12orf43, C19orf25, C1orf116, C1orf21,
C1orf52, C1QTNF2, C1QTNF3, C1RL, C2CD2, C2CD4A, C2orf68, C2orf72, C3orf70, C5orf63, C8A, C8orf34, C9orf40, C9orf72, CA2, CA6, CAB39, CABIN1, CACNA1E, CACNA2D3, CACNB4, CACYBP, CADM1, CALCRL, CALD1,
CALM1, CAMKK2, CANX, CAP1, CAPN12, CARD8, CARINH, CASQ2, CAV1, CAV2, CBARP, CBL, CBX5, CBX6, CBX7, CBY2, CCBE1, CCDC125, CCDC137, CCDC178, CCDC191, CCDC50, CCNC, CCND2, CCND3,
CCNE1, CCNT2, CCR6, CCSAP, CCSER2, CD1C, CD200, CD209, CD3E, CD47, CD52, CD5L, CD72, CD93, CD96, CD99L2, CDC14A, CDC40, CDC42SE2, CDC50B, CDCA8, CDCP1, CDK12, CDK14, CDKN1B,
CDON, CDV3, CEBPG, CELF1, CELF5, CELSR1, CENPI, CENPO, CENPU, CEP44, CEP63, CEPT1, CES4A, CFAP276, CFAP418, CFAP44, CFAP97, CFTR, CH25H, CHD2, CHEK1, CHI3L2, CHIT1, CHN2, CHORDC1,
CHRDL1, CHRNA2, CHST6, CHSY3, CIAO1, CIMAP2, CLASP1, CLASP2, CLCN4, CLCN5, CLDN1, CLDN18, CLDN6, CLEC12A, CLEC4E, CLEC5A, CLEC7A, CLMN, CLMP, CLN8, CLOCK, CLSPN, CLSTN1, CLTB, CLTRN,
CLUH, CMIP, CMTM3, CMTM4, CNIH1, CNNM4, CNOT6, CNOT8, CNPY1, CNR2, CNST, CNTN1, CNTN2, CNTNAP1, CNTNAP3B, COG5, COG6, COL15A1, COL19A1, COL3A1, COL4A6, CORO2A, COX15, COX18, COXFA4,
CP, CPD, CPEB2, CPM, CPSF7, CPT1A, CR1, CREB1, CREBRF, CREBZF, CRHR2, CRKL, CRLF3, CROT, CRY2, CRYZL1, CSNK1A1, CSNK1A1L, CSNK1D, CSNK1G1, CSNK2A2, CSRNP3, CST9, CTCF, CTCFL,
CTLA4, CTSC, CTSO, CTXN2, CUL5, CUX1, CXCL14, CXCL16, CYP20A1, CYP26A1, CYP46A1, CYP4F11, CYP7A1, CYS1, CYSLTR2, CYTH1, CYTH2, DAAM2, DACH1, DAPK1, DBH, DBNL, DCAF17, DCAF4L1, DCAF4L2,
DCAF7, DCC, DCDC2, DCLK1, DCLK3, DCN, DCTN4, DCTN5, DCUN1D2, DCUN1D5, DDHD2, DDX17, DDX31, DDX3Y, DENND11, DENND4C, DENND5B, DESI2, DFFA, DGCR2, DGCR8, DGKE, DHDDS, DHFR, DHX15,
DHX37, DHX9, DIDO1, DIP2A, DIP2B, DIPK2B, DIS3, DIS3L2, DLG2, DLGAP2, DMRTB1, DNAAF9, DNAJA3, DNAJA4, DNAJC16, DNAJC30, DNAJC5, DNAL1, DNM1L, DNMBP, DNMT3B, DOCK4, DOCK8-AS1, DOK4, DOK6,
DPH3, DPH6, DPH7, DPP10, DPPA3, DPY19L1, DSEL, DTNA, DTWD2, DUSP19, DUSP3, DUSP7, DUXA, E2F5, EAF1, EBAG9, EBF3, EDA, EDEM1, EDEM3, EEF1A1, EEF1E1, EEF2K, EEIG2, EFNB3,
EFR3A, EFR3B, EGFLAM, EGR4, EHF, EIF1AX, EIF2AK1, EIF2S2, EIF3A, EIF3K, EIF4E3, EIF5AL1, ELAPOR2, ELAVL1, ELFN2, ELK3, ELK4, ELL2, ELMOD2, ELOA2, ELOVL4, ELOVL6, EMCN, EMD, ENDOU,
ENOX2, ENSA, ENTPD6, ENY2, EP300, EPB41L4B, EPB41L5, EPDR1, EPG5, EPHA5, EPHA7, EPN2, EPPIN-WFDC6, EPS15, ERBB4, ERC1, ERC2, ERICH6B, ERMN, ERMP1, ESRP2, ESYT2, ETNK1, EVI5, EXOC1,
EXOC3-AS1, EYA1, EYA3, F2RL1, F2RL2, FAM107B, FAM117B, FAM153A, FAM153CP, FAM167A, FAM169BP, FAM174B, FAM209A, FAM209B, FAM221B, FAM228A, FAM32A, FAM76B, FAN1, FANCD2, FANCM, FAT3, FAXC, FBLN2, FBN2,
FBXL17, FBXO11, FBXO25, FBXO30, FBXO32, FBXO42, FBXO45, FBXW11, FCF1, FCMR, FCSK, FEM1C, FERMT1, FETUB, FGF1, FGF18, FGF9, FGFBP3, FHIP2A, FHIP2B, FKBP5, FKTN, FLI1, FLRT3, FMN1,
FMR1, FNBP1, FNBP1L, FOXH1, FOXK1, FOXK2, FOXN3, FOXN4, FREM1, FREM2, FRS2, FRZB, FSCB, FSD1L, FSIP1, FST, FTSJ3, FUT9, FXN, FXYD3, FYTTD1, FZD3, FZD5, FZR1, G6PC2,
GAB1, GAB2, GABPA, GABRA3, GABRB2, GABRB3, GABRG1, GABRG2, GABRR2, GADL1, GALNT10, GAN, GAR1, GART, GATA6, GATAD2B, GATD1, GBP3, GBP6, GCH1, GDAP1, GDAP1L1, GDE1, GDF10, GEMIN5,
GEMIN8, GFI1, GFPT1, GFRA1, GGA2, GGPS1, GID4, GID8, GIMAP6, GLCE, GLG1, GLIPR1L2, GLIS3, GLRA4, GLYR1, GNAO1, GNAT1, GNB4, GNL3L, GNPAT, GOLGA1, GOLGA6C, GOLGA6L1, GOLGA6L6, GOLPH3,
GORASP1, GP5, GPATCH2, GPC6, GPCPD1, GPER1, GPLD1, GPM6A, GPR137B, GPR174, GPR180, GPR26, GPR68, GPR75, GPR82, GPR85, GRAMD4, GRAP, GRB10, GRB2, GREM2, GRIA4, GRK3, GRM6, GRTP1,
GRWD1, GSE1, GSG1L, GTF2E1, GTF2H5, GTF3C4, GTPBP1, GTPBP3, GUCA1B, GXYLT1, GYG1, GYG2, GZF1, H3-3B, HAP1, HAPLN4, HAS3, HAUS2, HCN4, HDAC2, HDAC4, HDLBP, HECTD2, HELLS, HEMK2,
HEPHL1, HEY1, HIP1, HIPK1, HIPK2, HK2, HKDC1, HLF, HMCES, HMG20A, HMGB1, HMGB3, HMOX1, HNRNPA0, HNRNPA3, HNRNPAB, HNRNPDL, HNRNPM, HOOK1, HOOK3, HOXA1, HOXD3, HOXD8, HPCAL4, HPRT1,
HS3ST4, HS6ST2, HSP90AA1, HSPD1, HTATIP2, HTR5A, HYCC2, ICA1L, IDI1, IFI44L, IFITM10, IFNG, IFT54, IGF1R, IGSF3, IHH, IKZF2, IL10RA, IL11, IL16, IL1A, IL1RAP, IL20RB, IL33R, IL6R,
IL6ST, ILDR2, ILF3, INA, INHBB, INHBC, INKA2, INO80D, INSR, INTS6, IP6K1, IPMK, IPO9, IQCE, IQCJ-SCHIP1, IQSEC1, IRAK3, IRF4, IRF6, IRGQ, ISY1, ITGA2, ITGAV, ITGB3, ITGB8,
ITPKB, JAG2, JAK3, JAKMIP3, JAM3, JMY, JOSD1, JRK, KANK4, KATNAL1, KAZN, KBTBD11, KBTBD6, KCMF1, KCNH1, KCNIP2, KCNJ14, KCNJ16, KCNJ5-AS1, KCNK10, KCNK15, KCNMA1, KCNN3, KCNQ1, KCNQ3,
KCNT2, KCTD11, KCTD12, KCTD9, KDM1B, KDM2A, KDM2B, KDM3B, KDM4C, KDR, KHNYN, KIAA0319, KIAA0408, KIAA0513, KIAA0753, KIAA1143, KIAA1549, KIF1B, KIF1C, KIF21A, KIF3B, KIF3C, KIT, KLB, KLC1,
KLF12, KLF13, KLF16, KLF6, KLF9, KLHL14, KLHL15, KLHL21, KLHL30, KLHL42, KLHL7, KMO, KMT2A, KMT5B, KPNA4, KRIT1, KRT17, KRTAP4-6, KSR2, KY, L3MBTL3, LAMC1, LAMP1, LAMP2, LAMP3,
LANCL2, LAPTM5, LARP4, LARP6, LARS2, LCA5, LCLAT1, LCMT1, LCORL, LDB3, LDLRAD3, LDLRAD4, LDOC1, LEP, LETM1, LGALS8, LGSN, LHX6, LILRA1, LILRA6, LIMD1, LIMS1, LIN28B, LIN7C, LINC03040,
LINC03122, LMNB2, LNX1, LONRF2, LPGAT1, LPIN2, LRAT, LRATD2, LRP12, LRP1B, LRP6, LRPPRC, LRRC19, LRRC32, LRRCC1, LRRFIP1, LRRK1, LSM14A, LSM5, LTN1, LYRM7, LYRM9, LYSMD3, LYST, LZTFL1,
MAB21L4, MACF1, MACIR, MACROD2, MAEA, MAFG, MAGEB2, MAGEB6, MAGED1, MAGED2, MALL, MAML1, MAML3, MAMLD1, MAN1A1, MAP2K1, MAP2K4, MAP2K7, MAP3K13, MAP3K3, MAP7, MAP9, MAPK1IP1L, MAPK9, MAPT,
MARCHF5, MARF1, MARK4, MAT2B, MATN2, MAU2, MB21D2, MBNL3, MBP, MBTD1, MBTPS2, MCF2L, MCPH1, MCTP2, MCUR1, ME1, MECP2, MED12L, MED17, MED23, MED29, MED9, MEDAG, MEF2D, MEIS1,
MEIS2, MELK, MESD, MEST, METAP1D, METTL16, METTL4, MFAP3L, MFN1, MFN2, MFSD6, MGRN1, MIA3, MICALL1, MID1, MIER1, MIMS1, MIMS2, MINAR1, MINDY2, MIP, MIS18BP1, MKNK1, MKNK2, MKRN3,
MLXIP, MMAA, MMP16, MMP17, MOB1B, MOB3B, MOBP, MON2, MORF4L1, MORF4L2, MORN4, MPEG1, MPL, MPPED2, MPRIP, MRAP2, MRPL19, MRPL35, MRPL43, MRPS16, MRPS25, MRTFB, MSANTD4, MTCL3, MTDH,
MTF1, MTHFD2, MTMR4, MTMR6, MTMR9, MTNAP1, MTO1, MTR, MTRF1L, MTURN, MTX3, MUC7, MYBL1, MYCN, MYH10, MYLIP, MYLK3, MYO10, MYO18B, MYO5B, MYRF, MYRIP, MYT1, MYT1L, MZT1,
N4BP3, NAA38, NAA40, NADK2, NAGA, NANOS1, NAPEPLD, NAT16, NCK2, NCOA2, NCOA3, NDNF, NDOR1, NDP, NDST3, NECAP2, NECTIN4, NEDD4L, NEFM, NELL2, NEO1, NET1, NEXMIF, NF2, NFATC2IP,
NFATC3, NFE2L1, NFYA, NGLY1, NHEJ1, NHERF2, NHSL3, NIPAL4, NKIRAS2, NLN, NMT2, NOTCH2NLA, NOVA1, NPLOC4, NPTX1, NPVF, NR2C2, NR5A2, NRG1, NRG2, NRIP3, NRXN1, NSD1, NSD2, NSG2,
NTRK2, NUAK1, NUCKS1, NUDCD1, NUDT13, NUDT19, NUDT21, NUDT3, NUFIP2, NUMBL, NUP50, NUS1, NXN, NXPE3, NXPH1, NYNRIN, OCLN, OCRL, ODAPH, OGA, OIP5, ONECUT2, OPA1, OPN5, OR2C3,
OR51E1, OSTM1, OTUD4, OTUD5, P2RY1, PABIR1, PABIR2, PACRGL, PADI3, PAFAH1B1, PAFAH1B2, PAG1, PAH, PAICS, PAK2, PALM2AKAP2, PALS1, PANK1, PAQR3, PARD3, PARD3B, PARN, PARP11, PARP12, PARP8,
PARVB, PATZ1, PAX3, PAX6, PBX3, PCDH11X, PCDH11Y, PCDH20, PCDHA9, PCDHB3, PCLO, PCMTD2, PCOLCE2, PCSK1, PCSK5, PDCD2, PDE10A, PDE3B, PDE4B, PDE4D, PDE6A, PDP1, PDPK1, PDSS2, PDXK,
PEAK1, PEDS1, PERP, PEX12, PEX2, PEX3, PFKFB2, PFKFB4, PGM2L1, PGM3, PGPEP1, PGR, PGRMC2, PHC3, PHF11, PHLDA1, PHLDB2, PHYHIPL, PI15, PIBF1, PIGR, PIGW, PIGY, PIK3AP1, PIM2,
PIP4K2B, PIP4K2C, PIP5K1A, PISD, PITPNB, PITPNM2, PIWIL2, PKD2, PKIB, PKP2, PLA2G4A, PLAAT5, PLAC8, PLEKHA3, PLEKHA5, PLEKHB2, PLEKHG4, PLEKHM2, PLEKHM3, PLEKHN1, PLIN5, PLK2, PLK4, PLOD1, PLOD2,
PLXNA4, PMEL, PMP2, PMP22, PNMA2, PNMA8A, PNN, PNO1, PNP, POFUT3, POLD3, POLI, POLR1B, POLR1D, POLR2D, POLR3K, POP1, POTEF, POTEM, POU2F3, POU3F4, PPARA, PPARGC1A, PPARGC1B, PPCDC,
PPHLN1, PPIP5K2, PPM1A, PPP1R12B, PPP1R14C, PPP1R3B, PPP1R9A, PPP2R1B, PPP3CB, PRAME, PRDM1, PRDM10, PRDM4, PRDX6, PREP, PRKAG2, PRKCB, PRKG1, PRKN, PRND, PROM2, PROSER3, PRP4K, PRPF40A, PRPF8,
PRR14L, PRR23C, PRR5L, PRRC1, PRRC2B, PRSS23, PRTG, PRUNE1, PRUNE2, PRX, PSD3, PSIP1, PSMB2, PSMC2, PSMD10, PSMD9, PSME3IP1, PTAR1, PTBP2, PTCD1, PTCD3, PTEN, PTGDR2, PTGR2, PTGS1,
PTK2, PTN, PTP4A2, PTPN11, PTPN21, PTPRC, PTPRE, PTPRJ, PTPRO, PTPRR, PTTG1IP, PUM2, PURB, PXDN, PYGB, QKI, QSER1, RAB11FIP4, RAB3B, RAB3IP, RAB8B, RABEP1, RABGAP1, RADX, RAI14,
RALGPS1, RANGAP1, RAP1GAP2, RAP2A, RAPGEFL1, RAPH1, RASSF3, RASSF6, RAX, RBBP4, RBBP9, RBFOX2, RBL1, RBL2, RBM18, RBM24, RBM27, RBM3, RBM33, RBM38, RBM43, RBM45, RBM7, RBMS3, RBPMS,
RBSN, RCOR1, RCOR3, RDH10, RECQL5, REEP1, REST, RETREG3, RFC1, RFC2, RFTN2, RFX4, RFX7, RFXAP, RGSL1, RHAG, RHOU, RHPN2, RIC3, RIMKLA, RIOK1, RIPPLY1, RIT1, RMND5A, RMP64,
RNASEH1, RNF111, RNF125, RNF138, RNF139, RNF149, RNF157, RNF169, RNF182, RNF2, RNF213, RNF38, RNF41, RNF8, RORA, RPA1, RPA4, RPAIN, RPL10, RPL14, RPP25, RPS10-NUDT3, RPS24, RPS6KA6, RPS6KB1,
RPS6KL1, RRAGD, RRP15, RSAD2, RSBN1, RSL1D1, RTKN2, RTL8B, RTN4IP1, RUBCN, RUNDC3A, RUNX2, S100PBP, SACK1A, SAMD12, SAMD4A, SAMD5, SAMD8, SAMTOR, SAP25, SAP30BP, SARM1, SAV1, SAXO6, SBF2,
SBSPON, SCAF11, SCAI, SCAPER, SCD, SCD5, SCG2, SCHIP1, SCML1, SCN1A, SCN2A, SCNN1D, SCRN1, SCRN3, SCYL3, SDCBP, SEC23IP, SEC24A, SEC62, SEC63, SECISBP2L, SELE, SELENOI, SELENOT, SEMA5A,
SEPTIN3, SEPTIN6, SERBP1, SERINC5, SERPINB7, SESTD1, SETBP1, SETD5, SETD7, SETX, SF1, SFRP1, SGCG, SGO1, SGTA, SH2D1B, SH2D4A, SH3BGRL2, SH3BP4, SH3GLB1, SH3PXD2A, SH3PXD2B, SH3RF1, SH3TC2, SHANK2,
SHB, SHISA2, SHISA9, SHMT1, SHROOM2, SHROOM3, SIGLEC1, SIK3, SIKE1, SIN3A, SIRT3, SKA3, SKIDA1, SKP1, SLAIN2, SLAMF6, SLAMF8, SLC10A2, SLC10A7, SLC12A3, SLC12A6, SLC13A5, SLC16A14, SLC16A5, SLC17A2,
SLC1A2, SLC1A3, SLC22A3, SLC23A1, SLC25A22, SLC25A31, SLC25A32, SLC25A36, SLC26A1, SLC26A9, SLC2A3, SLC2A4RG, SLC30A7, SLC31A1, SLC31A2, SLC35A5, SLC35D1, SLC35F6, SLC36A1, SLC38A1, SLC39A11, SLC39A8, SLC41A1, SLC46A1, SLC4A10,
SLC4A3, SLC4A4, SLC4A8, SLC5A12, SLC5A6, SLC6A14, SLC6A15, SLC6A19, SLC6A3, SLC7A1, SLC7A14, SLC8A3, SLC9A2, SLCO1C1, SLITRK3, SLITRK4, SLK, SMAD2, SMAD9, SMARCD1, SMIM12, SMO, SMPD1, SNRK, SNRPD2,
SNRPG, SNTB1, SNX1, SNX20, SNX21, SNX27, SNX3, SNX30, SON, SORT1, SOS1, SOWAHB, SOX2, SOX5, SOX6, SP100, SP4, SPAG1, SPAG9, SPART, SPATA13, SPATS2L, SPEG, SPIN1, SPIN3,
SPIN4, SPINDOC, SPOCK3, SPRING1, SPRR2G, SPRTN, SPRYD3, SPTB, SPTBN1, SPTY2D1, SRBD1, SRGAP3, SRP19, SRRM4, SRSF10, SRSF11, SRSF12, SRXN1, SSPN, SSR1, SSX2IP, ST3GAL1, ST3GAL2, ST8SIA1, ST8SIA4,
STAC, STAG3L1, STAMBP, STAT2, STC1, STIMATE, STK11, STK17B, STK24, STK38, STRN, STUM, STX18, SUB1, SUDS3, SULF1, SULT1E1, SUPT3H, SUSD4, SUZ12, SWT1, SYAP1, SYNC, SYNJ2, SYNPO2,
SYNRG, SYT13, SYT15, SYT2, TANC1, TAOK1, TAPBP, TAS2R20, TAX1BP1, TBK1, TBL1XR1, TBP, TBR1, TBX5, TCEA2, TCF4, TCF7L2, TCHP, TCP10L2, TCP10L3, TDRD3, TEAD1, TECPR2, TENM1, TENM4,
TENT4B, TENT5C, TESMIN, TET3, TEX15, TEX261, TFCP2L1, TFDP2, TGFA, TGOLN2, THAP11, THBS1, THEM4, THSD4, THSD7A, THUMPD1, TIA1, TIFAB, TIGD2, TIGIT, TIMM10, TIMM22, TIMP2, TIMP3, TK1,
TLCD4, TLE4, TLN2, TLR6, TM9SF3, TMED10, TMEM101, TMEM130, TMEM14B, TMEM164, TMEM170B, TMEM182, TMEM200A, TMEM201, TMEM203, TMEM213, TMEM237, TMEM243, TMEM259, TMEM26, TMEM263, TMEM47, TMEM53, TMEM87B, TMOD2,
TMPO, TMPRSS11B, TMPRSS11E, TMPRSS11F, TMTC1, TMTC4, TNFAIP2, TNFRSF19, TNFSF11, TNFSF15, TNIP3, TNKS, TNKS2, TNPO1, TNRC6B, TNRC6C, TNS3, TNS4, TP53INP1, TP53INP2, TPD52L2, TPD52L3, TPK1, TPM1, TPM3,
TPR, TPRG1, TRAIP, TRAK2, TRAM2, TRAPPC2, TRAPPC4, TRERF1, TRIM2, TRIM37, TRIM38, TRIM58, TRIM59, TRIM66, TRIM67, TRIM68, TRIP11, TRL-AAG2-3, TRMT11, TRMT6, TRMT9B, TRNAU1AP, TRPS1, TRUB1, TSC1,
TSHZ2, TSHZ3, TSPAN11, TSPAN32, TSPAN33, TSR1, TSTD2, TTC13, TTC23, TTC28, TTC33, TTC7B, TTN, TULP4, TWF1, TWSG1, TXLNB, TXNDC15, TYW5, UBE2D3, UBE2D4, UBE2Q2, UBE2QL1, UBE2R2, UBE3B,
UBE4A, UBFD1, UBL3, UBLCP1, UBN2, UBTF, UBXN2B, UCK1, UCK2, UCP2, UGGT1, UGT2B28, UIMC1, ULK2, UMPS, UPF2, UPF3B, USH2A, USP10, USP12, USP13, USP14, USP30, USP31, USP32,
USP47, USP6, USP9X, UTY, UVRAG, UXS1, VAPA, VAPB, VAV2, VBP1, VCAN, VGLL3, VLDLR, VMAC, VPS13C, VPS26C, VPS33B, VPS37B, VPS41, VPS53, VSIG10, VSIG10L, VSTM4, VSX2, VTCN1,
VWA3B, VWA5A, VXN, WBP2NL, WDHD1, WDR19, WDR26, WDR3, WDR33, WDR35, WDR37, WDR55, WDR5B, WDR82, WNT7B, WWC2, WWP2, XAF1, XIAP, XPNPEP3, XYLT1, YDJC, YEATS4, YOD1, YWHAB,
YWHAG, YY2, ZBTB1, ZBTB10, ZBTB11, ZBTB18, ZBTB21, ZBTB39, ZBTB41, ZBTB44, ZBTB5, ZBTB7A, ZC3H12C, ZCCHC24, ZCCHC3, ZDHHC20, ZDHHC23, ZDHHC3, ZEB1, ZFAND5, ZFP30, ZFP36L1, ZFP90, ZFX, ZHX3,
ZIC1, ZKSCAN5, ZMIZ1, ZMYM3, ZMYND11, ZNF106, ZNF133, ZNF197, ZNF22-AS1, ZNF234, ZNF248, ZNF268, ZNF275, ZNF286B, ZNF292, ZNF304, ZNF33B, ZNF385B, ZNF398, ZNF407, ZNF445, ZNF45, ZNF473, ZNF490, ZNF502,
ZNF517, ZNF519, ZNF529, ZNF532, ZNF548, ZNF555, ZNF577, ZNF578, ZNF584, ZNF592, ZNF605, ZNF611, ZNF614, ZNF619, ZNF674, ZNF675, ZNF678, ZNF701, ZNF704, ZNF705A, ZNF705D, ZNF74, ZNF772, ZNF776, ZNF781,
ZNF793, ZNF805, ZNF831, ZNF84, ZNF91, ZNG1B, ZNHIT6, ZSCAN25, ZXDA, ZYG11A, ZYG11B

Set: hsa-miR-505
